# int6L embryonic

Organism: Caenorhabditis elegans
Source: Alliance of Genome Resources curated wild-type expression

Intestinal cell of the sixth intestinal ring, left side.

Genes expressed here (7):
- cln-3.1 (Battenin): (Nematoda Life Stage, in situ reporter) PMID:16435200
- cpr-1 (Gut-specific cysteine proteinase): (Nematoda Life Stage, in situ reporter) PMID:9761670
- elt-2 (Transcription factor elt-2): (Nematoda Life Stage, in situ reporter) PMID:9659934; (Nematoda Life Stage, immunohistochemistry) PMID:9659934
- F53H8.3 (Major facilitator superfamily (MFS) profile domain-containing protein): (Nematoda Life Stage, in situ reporter) PMID:11997343
- nhr-79 (Nuclear hormone receptor family member nhr-79;Nuclear receptor domain-containing protein): (Nematoda Life Stage, in situ reporter) PMID:11997343
- rpl-5 (Large ribosomal subunit protein uL18): (Nematoda Life Stage, in situ reporter) PMID:11997343
- srh-2 (G protein-coupled receptor;Serpentine Receptor, class H): (Nematoda Life Stage, immunohistochemistry) PMID:7781887

Identifier: WBbt:0004350
Parent terms: is a intestinal cell
